positive regulation of mitochondrial membrane permeability involved in apoptotic process (GO:1902110)
Homo sapiens, miEAA, GO Annotations mature

microRNAs (3):
- hsa-miR-29a-3p
- hsa-miR-29b-3p
- hsa-miR-29c-3p
